Gene list: 3 methylglutaconic aciduria type V
Species: Homo sapiens
Database: Enrichr library Rare Diseases AutoRIF ARCHS4 Predictions
Set type: genes associated with a disease
Resource: https://amp.pharm.mssm.edu/geneshot/

Genes (200):
MYF6, ART1, PFKM, PROB1, PTP4A3, DUSP13B, MYL3, MYH7B, FXYD1, PPP1R27, MYL1, MYLK3, MYH2, PACSIN3, SLC36A2, RPL3L, COQ8A, CAP2, APOBEC2, COX6A2, FABP3, TMEM52, UCP3, PDLIM3, KLHL31,
SRPK3, AGBL1, JPH1, OBSCN, XIRP1, DMD, DES, LMOD2, ART3, HRC, TECRL, KLHL30, PPDPFL, PGAM2, PERM1, CKM, SHISA4, MB, KLHL41, MYH7, NEB, MYOZ3, KLHL34, LRRC39, TNNC2,
PHKG1, NPY6RP, HSPB7, SYNM, SGCA, TRIM54, SNTA1, TMEM182, SMYD1, JPH2, YIPF7, CACNA1S, TRIM72, AMPD1, ALPK3, NMRK2, LDB3, ABRA, TACC2, MYPN, SMTNL2, NOS1, CH17-472G23.4, PRKAA2, TXLNB,
PPP1R12B, PPP2R3A, ACTA1, NRAP, ANKRD23, TCEA3, FBP2, SMCO1, GAMT, HSPB8, SPEG, NT5C1A, TMOD4, ASB14, FYCO1, USP13, DUSP29, PYGM, MYOZ1, AC013461.1, CTNNA3, TCAP, SYNPO2L, CALML6, SYNPO,
PPP1R3C, FHL3, SLN, FITM1, RP11-451G4.2, CORO6, TNNI2, ASB10, C10orf71, ACTN2, ENO3, LRRC14B, VGLL2, ANKRD2, ACTN3, PFKFB1, PRKAG3, SGCG, FHL1, KLHL38, MYL11, XIRP2, TMEM38A, TNNT3, MYO18B,
CASQ1, PPP1R3A, CLCN1, PLPP7, MYADML2, DCAF6, TNNT1, MYBPC2, CSRP3, MYOM3, SEMA6C, PLN, MYLK2, RBM24, UNC45B, KLHL33, PEBP4, SMPX, CMYA5, SVIL, RPL7P3, LRRC2, MYOZ2, CACNG1, TNNI1,
HHATL, MSS51, SH3BGR, CKMT2, KLHL40, PGM1, MYH1, CFL2, CASQ2, TTN, AGL, SLC25A12, ATP2A1, CAND2, LMOD3, SRL, ADSS1, MYOT, MYOM2, DHRS7C, TNNC1, PDE4DIP, ADPRHL1, KCNJ12, SCN4A,
MYOM1, TRIM63, ASB11, STAC3, CA3, KBTBD12, RP11-766F14.2, MYBPC1, HJV, CAVIN4, CLIC5, FBXO40, ASB15, TRDN, BIN1, FILIP1, SYPL2, FSD2, SMTNL1, RILPL1, STYXL2, SLC25A4, GPD1L, MLIP, ASB2
